DisGeNET Gene-Disease Associations
Organism: Homo sapiens
Source: Harmonizome
Gene-disease associations sourced from curated repositories, GWAS catalogues, animal models and the scientific literature

## Glaucomatous Atrophy Of Optic Disc
Genes: MYOC

## Megaduodenum
Genes: RAD21

## Vibrio Vulnificus Infection
Genes: IL6, MIF

## Bronchiolitis, Proliferative
Genes: IFNG

## Acute Amebiasis
Genes: REG1A

## Pilomatrix Carcinoma Of Skin
Genes: LEF1, SMUG1

## Hemispatial Neglect
Genes: MAPT

## Primary Cns Vasculitis
Genes: CRP

## Coat Hanger Sign Of Ribs
An abnormal morphology of the ribs consisting of shorted, abnormally curved ribs. On posteroanterior chest radiography, the ribs show a curvature resembling that of a coat hanger (clothes hanger). (Human Phenotype Ontology, HP_0006665)
Genes: FLNA, INPP5E

## Aplasia/Hypoplasia Of The 5Th Finger
A small/hypoplastic or absent/aplastic 5th finger. (Human Phenotype Ontology, HP_0006262)
Genes: WNT7A

## Joint Contracture Of The 5Th Finger
Chronic loss of joint motion in the 5th finger due to structural changes in non-bony tissue. The term camptodactyly of the 5th finger is used if the distal and/or proximal interphalangeal joints are affected. (Human Phenotype Ontology, HP_0009183)
Genes: AUTS2, GJA1, PITX1, ZDHHC9

## Secondary Male Infertility
Genes: PRSS21

## Fetal Rhabdomyoma
Genes: EZH2, PTCH1, SUFU

## Escherichia Coli Septicemia
Genes: TLR4

## Chronic Sciatica
Genes: SMUG1

## Thromboxane Synthetase Deficiency
Genes: ACVRL1, TBXAS1

## Basal Cell Nevus
Genes: PTCH1, SMO

## Myelocerebellar Disorder
Genes: LOC101929726, SAMD9L

## Mediastinal Hodgkin Lymphoma
Genes: SMUG1

## Severe Intellectual Disability And Progressive Spastic Paraplegia
Genes: AP4B1, AP4E1, AP4M1, AP4S1, ATG9A

## Fluid Overload
Genes: ATXN2, CYP11B1, CYP17A1, SH2B3

## Childhood Celiac Disease
Genes: HLA-DQA1

## Varus Angulation
Genes: CALM1, CALM2, CALM3, CAMKMT, KRIT1, TCIRG1

## Superficial Punctate Keratopathy
Genes: FOXL2, PBK, SPHK1, SYMPK

## Breastfeeding Jaundice
Genes: UGT1A1

## Asymmetrical Conjoined Twins
Genes: NHLRC2

## Ctla4 Haploinsufficiency
Genes: CD28, CTLA4, FOXP3, HLA-DOA, JAK3, LRBA

## Natural Killer Cell Deficiency, Familial Isolated
Genes: MCM4

## Livedoid Vasculitis
Genes: F5

## Radial Deviation Of The 4Th Finger
Displacement of the 4th finger towards the radial side (i.e., towards the thumb). (Human Phenotype Ontology, HP_0009279)
Genes: IHH

